Organism: Homo sapiens
Source: Harmonizome dataset GO Biological Process Annotations 2025
Set type: biological process
Association: gene-biological process associations from curated gene annotations
Measurement: association by literature curation

Genes (10):
- ABCA4 (ATP binding cassette subfamily A member 4)
- GNA11 (G protein subunit alpha 11)
- GNAQ (G protein subunit alpha q)
- GNAT1 (G protein subunit alpha transducin 1)
- GNAT3 (G protein subunit alpha transducin 3)
- GRK1 (G protein-coupled receptor kinase 1)
- MAPRE2 (microtubule associated protein RP/EB family member 2)
- PDE6B (phosphodiesterase 6B)
- RHOD (ras homolog family member D)
- RNF7 (ring finger protein 7)

Gene list: phototransduction, visible light
The sequence of reactions within a cell required to convert absorbed photons from visible light into a molecular signal. A visible light stimulus is electromagnetic radiation that can be perceived visually by an organism; for organisms lacking a visual system, this can be defined as light with a wavelength within the range 380 to 780 nm. (Gene Ontology, GO_0007603)
Link: http://amigo.geneontology.org/amigo/term/GO:0007603
